Organism: Rattus norvegicus
Source: Rat Genome Database Pathway Ontology annotations
Evidence codes: ISO sequence orthology

Genes annotated directly: ISO from SMPDB (17):
Scp2, Amacr, Cyp46a1, Cyp27a1, Hsd17b4, Cyp39a1, Cyp7b1, Lipa, Hsd3b7, Baat, Cyp7a1, Akr1d1, Akr1c1, Cyp8b1, Acox2, Ch25h, Slc27a5

Pathway: Zellweger syndrome pathway
A cerebro-hepato-renal phenotype caused by mutations in genes involved in the peroxisome biogenesis pathway.
Identifier: PW:0001415
Synonyms: cerebrohepatorenal syndrome pathway; congenital iron overload pathway; peroxisome biogenesis disorder pathway
Parent terms: is a kidney disease pathway; is a liver disease pathway; is a brain disease pathway
